tryptophanyl-tRNA aminoacylation
Candida dubliniensis CD36, Gene Ontology annotations

The process of coupling tryptophan to tryptophanyl-tRNA, catalyzed by tryptophanyl-tRNA synthetase. The tryptophanyl-tRNA synthetase is a class-I synthetase. The activated amino acid is transferred to the 2'-OH group of a tryptophan-accetping tRNA. The 2'-O-aminoacyl-tRNA will ultimately migrate to the 3' position via transesterification.

Identifier: GO:0006436
Parent terms: is a tRNA aminoacylation for protein translation
Aspect: biological process
Evidence codes: IEA electronic annotation

Genes annotated directly (2):
- WRS1 (tryptophan--tRNA ligase): acts upstream of or within, IEA
- MSW1 (tryptophan--tRNA ligase): acts upstream of or within, IEA
